# NCOA1 (nuclear receptor coactivator 1)

Organism: Homo sapiens
Source: ChEA3 tissue library, muscle
Content: genes co-expressed with the factor in samples of this tissue

Co-expressed genes (300):
ATP1B4 OTUD4 PPP1R9A ANK2 SCAPER TUT4 MEF2C SCN3B CLASP1 KLHL41 PLCE1 KLHDC10 PM20D2 TMEM131L NFIB CNOT6L DYRK1A TENM1 KREMEN1 LIFR MYO9A MYOM3 NCOA2 ARPP21 KIF1B
PCM1 VPS8 SPRY1 PECAM1 LARP4B FOXJ3 ADAM22 RP11-766F14.2 MORC3 CD93 BICRAL SOX6 UBN2 TLN2 ERBB3 CEP85L PCDH12 ARHGEF7 KMT2C HECTD4 TCF4 SGCD BRD10 DDI2 ZNF507
ARHGAP36 HIPK3 CASQ2 FOXN3 BEST3 SNRK SRL TDRD3 NHLRC2 CD34 GATM CHODL SPARCL1 SLC15A2 AKAP6 ENPEP WSCD1 NRK SFMBT2 SIX4 CEP68 MED13 ELF2 CAPN6 TET2
TTYH2 CEP350 SMAD4 ASH1L SRGAP3 DMD CALCRL MSL2 UBE3A PPM1L RNF144A NNAT ITM2A TMCC3 CASD1 USF3 SLF2 NFIA PALMD RBSN MDN1 GIGYF2 ELK4 ICE1 ARMCX4
FGD4 ROCK2 PRND USP47 TPPP3 AKAP9 ZNF385D ADGRA3 USP24 RALGAPA1 TOGARAM1 PRKAA2 HELZ LYVE1 IGSF1 KAT6A NR3C2 USO1 SETD2 SEMA6A KANSL1L EYA4 ZNF662 ZFP3 MYOM2
EPC1 CALCR INO80D PRDM2 RIF1 ITGA9 PAFAH2 SPTB TFDP2 INPP4B CH17-472G23.4 PEG3 HCFC2 NT5C2 UGT3A1 TMEM131 DYRK2 CECR2 ECPAS C1QTNF3 PDE4D COL6A6 ABCC9 GAS2 LRP6
NR2C2 NRIP1 PARD3 MYL5 PDE4DIP NSD1 MCU TMCC1 ANGPTL1 NEB ARID1B SETBP1 QKI SP4 MRTFB TTC21B PIAS2 PEG10 REV1 SCAF8 ENPP4 MYH8 ARHGAP10 PLP1 KMT5B
FAM13C NAA25 NAA16 SSH2 DOCK9 N4BP2L2 ESYT3 NCOR1 RP11-213G2.3 TP63 LRRC7 ATG2B HECTD1 ENPP6 ZBTB44 FBXW7 IGDCC4 CHD9 EXOC6 PDE7A PAX7 MYO16 ARK2C RMND5A VEZT
ZNF568 KIAA1217 MARCHF6 YPEL1 CLCN5 KANSL1 ZNF780B RORA SENP7 LIMCH1 ZNF248 SHE MED13L PRKG1 KY CLASP2 CDH5 BRWD1 CAVIN4 PPM1A TTN LNPEP RALGAPA2 SEPTIN4 BLCAP
HERC1 MYPN INS-IGF2 SMARCA2 SYNE2 AMOTL1 ZNF510 ZNF704 ZNF33A MDM4 MYBPC1 ZNF556 PIK3C2B HIF3A VPS13D AC013461.1 CARD8 FSD1L FRY PSEN2 UBR2 STRN3 PDS5B ABCA5 RIPOR2
ZBTB10 TGFB3 SECISBP2 KRT39 ATAD2B ZBTB20 MGA PRR32 RC3H1 DICER1 TPP2 EFCAB14 MAP4 IL17B NUDT3 ZNF236 ZNF594 ZXDC MEOX2 TACR3 WDR7 OTOF PTPN4 CDKAL1 KRT40
KIF16B KLHL24 HOOK3 DLG2 USP54 DUSP16 EDA STON2 CA3 RASGRP3 TATDN2P3 ANKHD1 SPPL2A PPARGC1B GREB1L APC RREB1 SOS2 TBX15 CSF1R PCF11 GPATCH2L PPARA TAF1 CNOT4
